Structure: falciform ligament
Species: Mus musculus
Database: Alliance of Genome Resources curated wild-type expression
Identifier: EMAPA:18288
Parent terms: part of ventral mesogastrium
Aspect: anatomical structure

Genes expressed here (1):
- Aebp1 (AE binding protein 1): (TS24, immunohistochemistry) PMID:15749083
